# sensory perception of salty taste

Organism: Drosophila melanogaster
Source: Gene Ontology annotations
Aspect: biological process
Evidence codes: IMP mutant phenotype

The series of events required to receive a salty taste stimulus, convert it to a molecular signal, and recognize and characterize the signal. This is a neurological process.

Genes annotated directly (3):
- ppk11 (pickpocket 11): involved in, IMP PMID:12848938
- ppk19 (pickpocket 19): involved in, IMP PMID:12848938
- dpr1 (defective proboscis extension response 1): involved in, IMP PMID:11978823

Identifier: GO:0050914
Synonyms: salty taste perception
Parent terms: is a sensory perception of taste
